regulation of eating behavior (GO:1903998)
Homo sapiens, miEAA, GO Annotations indirect mature

microRNAs (107):
hsa-miR-1270, hsa-miR-6771-5p, hsa-miR-6746-5p, hsa-miR-508-5p, hsa-miR-7703, hsa-miR-140-3p, hsa-miR-6512-3p, hsa-miR-6720-5p, hsa-miR-183-5p, hsa-miR-4433a-3p, hsa-miR-6715a-3p, hsa-miR-5699-3p, hsa-miR-5197-5p, hsa-miR-6893-5p, hsa-miR-6499-3p, hsa-miR-196a-3p, hsa-miR-4509, hsa-miR-510-5p, hsa-miR-4421, hsa-miR-371b-5p, hsa-miR-593-5p, hsa-miR-371a-5p, hsa-miR-455-3p, hsa-miR-6808-5p, hsa-miR-485-5p,
hsa-miR-4695-5p, hsa-miR-3188, hsa-miR-373-5p, hsa-miR-2114-5p, hsa-miR-548as-3p, hsa-miR-6776-3p, hsa-miR-10b-5p, hsa-miR-612, hsa-miR-3914, hsa-miR-548ap-3p, hsa-miR-1285-3p, hsa-miR-4302, hsa-miR-3613-3p, hsa-miR-759, hsa-miR-620, hsa-miR-1292-3p, hsa-miR-4252, hsa-miR-548aa, hsa-miR-548t-3p, hsa-miR-548ay-3p, hsa-miR-20b-3p, hsa-miR-339-5p, hsa-miR-4668-5p, hsa-miR-5008-5p, hsa-miR-6884-5p,
hsa-miR-873-5p, hsa-miR-3187-5p, hsa-miR-556-5p, hsa-miR-4722-5p, hsa-miR-27b-5p, hsa-miR-616-5p, hsa-miR-10a-5p, hsa-miR-6849-3p, hsa-miR-4426, hsa-miR-4647, hsa-miR-4768-3p, hsa-miR-2467-5p, hsa-miR-944, hsa-miR-7977, hsa-miR-3166, hsa-miR-548at-3p, hsa-miR-7157-5p, hsa-miR-877-5p, hsa-miR-5189-5p, hsa-miR-4316, hsa-miR-1324, hsa-miR-5586-3p, hsa-miR-6516-5p, hsa-miR-661, hsa-miR-3975,
hsa-miR-18b-3p, hsa-miR-4733-5p, hsa-miR-6801-5p, hsa-miR-3664-3p, hsa-miR-6807-5p, hsa-miR-665, hsa-miR-940, hsa-miR-372-5p, hsa-miR-5588-3p, hsa-miR-6089, hsa-miR-4310, hsa-miR-5690, hsa-miR-6720-3p, hsa-miR-4683, hsa-miR-4797-5p, hsa-miR-377-5p, hsa-miR-510-3p, hsa-miR-3622b-5p, hsa-miR-766-3p, hsa-miR-4793-3p, hsa-miR-1827, hsa-miR-561-5p, hsa-miR-1247-3p, hsa-miR-6860, hsa-miR-939-3p,
hsa-miR-658, hsa-miR-4649-3p, hsa-miR-6851-3p, hsa-miR-6828-5p, hsa-miR-4662b, hsa-miR-6086, hsa-miR-6830-5p
